Organism: Rattus norvegicus
Source: Gene Ontology annotations
Aspect: molecular function
Evidence codes: IBA biological aspect of ancestor; IDA direct assay; IEA electronic annotation; IMP mutant phenotype; ISO sequence orthology

Genes annotated directly (1):
- Otc: enables, IMP PMID:2290837; IDA PMID:3680220; IDA PMID:4062872; IEA; 2 more

GO term: ornithine carbamoyltransferase activity
Catalysis of the reaction: carbamoyl phosphate + L-ornithine = phosphate + L-citrulline.
Identifier: GO:0004585
Parent terms: is a carboxyl- or carbamoyltransferase activity
